Gene set: Dystonia 10
Species: Homo sapiens
Database: Enrichr library Rare Diseases AutoRIF ARCHS4 Predictions
Set type: genes associated with a disease
Resource: https://amp.pharm.mssm.edu/geneshot/

Genes (200):
ABCA2, ACSL6, ADAM11, ADCY1, ADGRB2, AGAP2, AK5, APBB1, APLP1, ARHGEF4, ARNT2, ASPNAT, ATP1A3, ATP1B2, ATP2B2, ATP2B3, ATP6V0A1, B3GAT1, B4GAT1, BRSK1, BSN, CA11, CABP1, CADM2, CADM3,
CALM3, CAMK2A, CAMK2B, CAMKK2, CASKIN1, CCK, CEND1, CHD5, CHN1, CHRM1, CLCN4, CLIP3, CLSTN3, CNTNAP1, CORO2B, CPLX1, CPLX2, CPNE6, CREG2, CRTC1, DDN, DIRAS1, DIRAS2, DLG4, DLGAP1,
DNAJC6, DNM1, DOCK3, DTNA, ENO2, EPB41L1, FAIM2, FAM131B, FAM163B, FBXL16, GABBR1, GABBR2, GABRA1, GABRD, GABRG2, GALNT17, GAS7, GDI1, GNAO1, GPRC5B, GRIN1, GRIN2A, GRIN2C, HCN2, HPCA,
HPCAL4, IDS, IQSEC3, JPH3, JPH4, KCNA1, KCNA2, KCNC1, KCNC2, KCNH3, KCNJ4, KCNJ9, KCNQ2, KCNS1, KCNT1, KIAA0513, KIF1A, KIF1B, KIF3C, KIF5A, KNDC1, LGI3, LMTK3, LYNX1, MAP1A,
MAP3K10, MAPK8IP1, MAPK8IP2, MAPRE3, MAPT, MAST1, MCF2L, MTURN, NAPB, NCDN, NCS1, NDRG2, NDRG4, NFASC, NGEF, NPTX1, NPTXR, NRGN, NRXN2, OLFM1, PACSIN1, PAQR6, PCDHGC5, PDZD4, PEX5L,
PHF24, PHYHIP, PIANP, PKD1, PLEKHB1, PNMA8B, PPFIA3, PPFIA4, PPP2R2C, PREPL, PRKAR1B, PRRT1, PSD, PTPN5, RAB3A, RAB6B, RAP1GAP, RAPGEF4, RASGRF1, RBFOX1, RBFOX3, RIMS3, RP5-1187M17.10, RPH3A, RUNDC3A,
SCAMP5, SCD5, SCN1B, SCN2A, SCN2B, SEPTIN3, SEPTIN4, SEPTIN5, SHISA4, SLC12A5, SLC17A7, SLC1A2, SLC22A17, SLC25A23, SLC6A1, SLC6A17, SLC6A7, SLC8A2, SNAP91, SNCB, SNPH, SPTBN4, SRCIN1, STX1B, STXBP1,
SULT4A1, SV2A, SV2B, SYN1, SYN2, SYNGR1, SYNPR, SYP, SYT1, SYT11, TEF, THRA, TMEM130, TMEM151B, TMEM59L, TMOD2, TPPP, TSPAN7, TUBB4A, UNC13A, UNC5A, VAMP2, VSNL1, YWHAH, ZNF365
